Organism: Homo sapiens
Source: miEAA, miRWalk Pathways mature

microRNAs (84):
hsa-miR-141-3p, hsa-miR-7-5p, hsa-miR-433-3p, hsa-miR-324-3p, hsa-miR-200a-3p, hsa-miR-149-3p, hsa-miR-335-5p, hsa-miR-378a-3p, hsa-miR-155-5p, hsa-miR-200c-3p, hsa-let-7b-5p, hsa-miR-302a-3p, hsa-miR-31-5p, hsa-miR-214-3p, hsa-miR-34a-5p, hsa-miR-124-3p, hsa-miR-96-5p, hsa-miR-424-5p, hsa-miR-374b-5p, hsa-let-7i-5p, hsa-miR-148a-3p, hsa-miR-302c-3p, hsa-miR-20a-5p, hsa-miR-92b-3p, hsa-miR-92a-3p,
hsa-miR-143-3p, hsa-miR-181a-5p, hsa-miR-20b-5p, hsa-miR-451a, hsa-miR-223-3p, hsa-miR-484, hsa-miR-16-5p, hsa-miR-423-3p, hsa-miR-135a-5p, hsa-miR-33a-5p, hsa-miR-186-5p, hsa-miR-302b-3p, hsa-miR-222-3p, hsa-miR-148b-3p, hsa-miR-217-5p, hsa-miR-15b-5p, hsa-miR-204-5p, hsa-miR-483-5p, hsa-miR-152-3p, hsa-miR-30a-5p, hsa-miR-320a-3p, hsa-miR-1229-3p, hsa-miR-766-3p, hsa-miR-337-3p, hsa-miR-98-5p,
hsa-miR-200b-3p, hsa-miR-93-3p, hsa-miR-205-5p, hsa-miR-769-5p, hsa-miR-125b-5p, hsa-miR-26b-5p, hsa-miR-30c-5p, hsa-miR-28-5p, hsa-miR-93-5p, hsa-miR-30b-5p, hsa-miR-320b, hsa-miR-100-5p, hsa-miR-375-3p, hsa-miR-21-5p, hsa-miR-23b-3p, hsa-miR-195-5p, hsa-miR-193b-3p, hsa-miR-199a-3p, hsa-miR-126-3p, hsa-miR-19b-3p, hsa-miR-302d-3p, hsa-miR-429, hsa-miR-122-5p, hsa-miR-132-3p, hsa-let-7e-5p,
hsa-miR-185-5p, hsa-miR-128-3p, hsa-miR-101-3p, hsa-miR-615-3p, hsa-miR-146a-5p, hsa-miR-497-5p, hsa-miR-19a-3p, hsa-miR-145-5p, hsa-miR-26a-5p

microRNA set: WP581 EPO Receptor Signaling
